Organism: Homo sapiens
Source: ChEA3 tissue library, heart
Content: genes co-expressed with the factor in samples of this tissue

Co-expressed genes (300):
DCHS2, VAV3, CDH7, ZNF492, ROBO2, LRRIQ1, TIA1, ARMC3, RPL35AP31, TMEM72, PCDH15, CCDC198, OPCML, PRLR, PKHD1, PTPRO, ELF5, CNTRL, SLC5A8, RPL17P19, FUT9, SLC17A1, SEMA3D, PEG3, FREM1,
SLC12A1, DNAH6, DACH2, CHRNA7, HOXD10, BMP3, PAX2, KCNJ16, ADGRL3, TMPO, N4BP2, TSBP1, CUBN, DNAH7, MECOM, ZNF99, SPEF2, FAT2, TFCP2L1, FAT1, CASR, DDX17, CLDN8, HOXB9, RPL21P109,
TOP2B, PDS5B, MATR3, HOXD4, KCNJ1, LRFN5, AP000866.1, RFX3, CCDC14, PIK3C2G, ZNF726, CTNNB1, NKAIN3, HNRNPH1, HOXD9, REN, KCNJ15, UNC5C, ZNF594, ZNF678, SIM1, RNF144A, UGT8, CNOT6, SLC34A1,
ATF7IP, NUCKS1, FAT3, CCDC88A, CNTLN, ZFP14, TUT4, TOP2A, SYNE2, SENP7, ZBTB10, FAM111B, FRAS1, ZNF300, LRRC19, IPCEF1, DPP6, SLC13A1, SPICE1, UTRN, CENPF, NOTCH2, ETNK1, LRP6, KLF12,
RBM26, ADGRG2, SP4, SLC26A7, RTKN2, U2SURP, CSRNP3, SACK1A, CNKSR3, PTBP2, SYTL2, GPRASP3, AXDND1, ZNF84, RXFP2, ERBB4, CPSF6, HNF4G, MIB1, COBLL1, NEXMIF, CEP290, ASPM, OLFM3, PYGO1,
NRG3, SF3B1, TCF12, SPIN1, ESCO2, PPP1R9A, FAT4, GAS2L3, TMTC2, SOSTDC1, NOVA1, PCM1, ZNF254, KMT5B, FUBP1, CEP162, CFAP43, WT1, C3orf70, ATRNL1, KIAA1210, TRPC6, FBXL21P, BTNL2, SMAD5,
MSANTD2, USP1, IL17RD, ZNF354C, OCA2, SYCP2, TBL1XR1, MBD5, XRCC2, FIGNL1, TAS2R3, FANCL, QSER1, NEMP2, CENPC, ZNF521, TPR, STAG1, ZNF250, PHIP, ADAMTS16, PANK3, RSBN1, CLDN16, FOLH1,
ARL5B, TMPRSS4, ZNF559, FRMD4B, PDIK1L, IFT88, ZNF43, LIFR, ZNF107, SLF1, DMTF1, HNRNPR, SPAG17, MIS18BP1, CENPE, SETBP1, ZNF418, CSMD3, ZNF662, ZNF644, PBX1, POLE2, RBL1, HAO2, PAN3,
HFM1, RP11-1264N5.1, HOOK1, ANKRD36, CENPK, ARID2, GRIK1, CEP43, CCNT2, MAGI2, SUPT20H, ZNF782, EMSY, WDR76, ENPEP, ATAD2B, PKN2, AKAP5, USP17L2, DCC, ZNF704, MPHOSPH9, RP11-577N1.2, ZFYVE16, CDH16,
GEN1, NAA16, ZNF207, RTTN, MTRNR2L11, ZNF33B, LATS1, ZNF660, MLH3, DICER1, ABI2, CDK19, SLC3A1, HECTD2, NUDT21, ADAM22, REST, LCORL, SFPQ, BDP1, INTU, FCRL5, RAD51B, PBK, FMN1,
BLTP1, SMAD2, DYNC2H1, ZNF736, CCNE2, EYA1, TRPM3, PGBD2, NRIP1, CFAP221, THOC1, SLC12A2, ZFP62, CENPI, ZNF431, GPC5, ZNF681, ADGRL2, CEP57, ZNF700, TP53BP1, MTMR7, PROM2, HOXD3, SMARCAD1,
PTPRG, ZNF510, SEPTIN14, KIF14, RCBTB2, VPS54, TBC1D32, IQCF3, GPATCH2, XPO1, ANGEL2, ANKRD26, ZNF37BP, LRRCC1, EPC2, BCL11A, WDR35, SETD2, ZRANB3, KIF20B, SCIN, FAM76B, RUFY3, BCLAF1, SCAF11

Transcription factor: DACH1 (dachshund family transcription factor 1)
